Organism: Homo sapiens
Source: GenCC gene-disease validity submissions

Genes (1):
- PPP1R13L (protein phosphatase 1 regulatory subunit 13 like): definitive (autosomal recessive, Ambry Genetics); definitive (autosomal recessive, ClinGen) PMID:15661756 PMID:19016676; strong (autosomal recessive, PanelApp Australia) PMID:28864777 PMID:32666529

Disease: arrhythmogenic cardiomyopathy with variable ectodermal abnormalities
Identifier: MONDO:0957795
